Organism: Drosophila melanogaster
Source: FlyBase phenotype annotations (phenotypic class, or the anatomical structure affected)

Genes whose perturbation gives this phenotype (1):
- acj6 (abnormal chemosensory jump 6): acj6<6> (somatic clone) PMID:12553905

Phenotype: antennal glomerulus DL1
